Ppd14 neuroblast
Drosophila melanogaster, Alliance of Genome Resources curated wild-type expression

Neuroblast 14 of the dorsal posterior protocerebrum.

Identifier: FBbt:00005940
Parent terms: is a dorsal posterior protocerebral neuroblast

Genes expressed here (1):
- tll (tailless): (embryonic stage 11, in situ reporter) PMID:12835380
